Relations of Homo sapiens SLC40A1 in curated interaction databases, through Pathway Commons

SLC40A1 interacts with ALDOA (IntAct) [PMID 23219802]; APP (IntAct) [PMID 20817278, 24867889]; AQP1 (IntAct) [PMID 23219802]; ATP2B4 (IntAct) [PMID 23219802]; ATP5F1B (BioGRID) [PMID 30021884]; BCAM (IntAct) [PMID 23219802]; CP (IntAct) [PMID 20817278]; ENTREP1 (BioGRID) [PMID 34927784]; EPB42 (IntAct) [PMID 23219802]; FLOT1 (IntAct) [PMID 23219802]; FLOT2 (IntAct) [PMID 23219802]; GAPDH (IntAct) [PMID 23219802]; GOLM1 (IntAct/HPRD) [PMID 16169070]; HAMP (BIND/HPRD) [PMID 15514116]; ICAM4 (IntAct) [PMID 23219802]; KEL (IntAct) [PMID 23219802]; RNF217 (BioGRID) [PMID 33895792]; RPS27A (IntAct) [PMID 17541408]; SLC14A1 (IntAct) [PMID 23219802]; SLC22A2 (BioGRID) [PMID 31318583]; SLC29A1 (IntAct) [PMID 23219802]; SLC2A1 (IntAct) [PMID 23219802]; SLC4A1 (IntAct) [PMID 23219802]; SP110 (BioGRID) [PMID 31753913]; SPTA1 (IntAct) [PMID 23219802].
SLC40A1 interacts with SPTB (IntAct) [PMID 23219802]; STOM (IntAct) [PMID 23219802]; UBA52 (IntAct) [PMID 17541408]; UBB (IntAct) [PMID 17541408]; UBC (IntAct) [PMID 17541408].